mucopolysaccharidosis IX
Mus musculus, Rat Genome Database disease ontology annotations

A mucopolysaccharidosis characterized by a deficiency in hyaluronidase.

Identifier: DOID:0050809
Synonyms: DEFICIENCY OF HYALURONOGLUCOSAMINIDASE; hyaluronidase deficiency; MPS9; MPS IX; mucopolysaccharidosis type IX
Parent terms: is a mucopolysaccharidosis
Evidence codes: IAGP association of genotype and phenotype; ISO sequence orthology

Genes annotated directly (1):
- Hyal1 (hyaluronoglucosaminidase 1): IAGP from MouseDO; ISO from CTD; ISO from OMIM; 1 more
